# pre-snoRNP complex

Organism: Saccharomyces cerevisiae S288C
Source: Gene Ontology annotations
Aspect: cellular component
Evidence codes: IBA biological aspect of ancestor

A ribonucleoprotein complex that contains a precursor small nucleolar RNA (pre-snoRNA) and associated proteins, and forms during small nucleolar ribonucleoprotein complex (snoRNP) assembly. Pre-snoRNP complexes may contain proteins not found in the corresponding mature snoRNP complexes.

Genes annotated directly (2):
- HIT1 (Hit1p): part of, IBA
- BCD1 (Bcd1p): part of, IBA

Identifier: GO:0070761
Synonyms: pre-small nucleolar ribonucleoprotein complex
Parent terms: is a ribonucleoprotein complex
